Organism: Homo sapiens
Source: INOH, ConsensusPathDB

Genes (36):
ADCY1, ADCY10, ADCY2, ADCY3, ADCY4, ADCY5, ADCY6, ADCY7, ADCY8, ADCY9, ADORA2A, BRAF, CBL, CBLB, CBLC, CREB1, CRKL, GNAS, GNB3, GNB5, GNGT2, MAP2K1, MAP2K2, MAPK1, MAPK3,
PRKACA, PRKACB, PRKACG, PRKAR1A, PRKAR1B, PRKAR2A, PRKAR2B, RAP1A, RAP1B, RAPGEF1, SRC

Pathway: GPCR Adenosine A2A receptor
